microRNA set: Sobp
Species: Mus musculus
Database: miEAA, miRTarBase mature

microRNAs (3):
mmu-miR-30e-5p mmu-miR-17-5p mmu-miR-136-5p
